# Abnormality of skin morphology

Organism: Homo sapiens
Source: DisGeNET, all sources
Class: Anatomical Abnormality

Score 0.1 to 0.3 (16):
- COL17A1 (collagen type XVII alpha 1 chain)
- GRIN2B (glutamate ionotropic receptor NMDA type subunit 2B)
- NTRK2 (neurotrophic receptor tyrosine kinase 2)
- PIGA (phosphatidylinositol glycan anchor biosynthesis class A)
- SCN2A (sodium voltage-gated channel alpha subunit 2)
- ST3GAL3 (ST3 beta-galactoside alpha-2,3-sialyltransferase 3)
- SPTAN1 (spectrin alpha, non-erythrocytic 1)
- CDKL5 (cyclin dependent kinase like 5)
- STXBP1 (syntaxin binding protein 1)
- CNPY3 (canopy FGF signaling regulator 3)
- PLCB1 (phospholipase C beta 1)
- GUF1 (GTP binding elongation factor GUF1)
- ANTXR2 (ANTXR cell adhesion molecule 2)
- SIK1 (salt inducible kinase 1)
- ARX (aristaless related homeobox)
- PHACTR1 (phosphatase and actin regulator 1)

UMLS: C4023528
